# pyrimidine nucleotide-sugar transmembrane transport

Organism: Candida albicans SC5314
Source: Gene Ontology annotations
Aspect: biological process
Evidence codes: IEA electronic annotation

The process in which a pyrimidine nucleotide-sugar is transported across a membrane. Pyrimidine nucleotide-sugars are pyrimidine nucleotides in glycosidic linkage with a monosaccharide or monosaccharide derivative.

Genes annotated directly (1):
- CAALFM_C406440CA (uncharacterized protein): acts upstream of or within, IEA

Further genes annotated to more specific terms (3):
CAALFM_C702310CA, HUT1, YEA4

Identifier: GO:0090481
Synonyms: pyrimidine nucleotide-sugar membrane transport
Parent terms: is a nucleotide-sugar transmembrane transport
Child terms with annotated genes: UDP-glucose transmembrane transport (2); UDP-galactose transmembrane transport (1); UDP-N-acetylglucosamine transmembrane transport (1)
